Organism: Homo sapiens
Source: miEAA, GO Annotations indirect mature

microRNAs (150):
hsa-let-7a-5p, hsa-miR-103a-3p, hsa-miR-106a-5p, hsa-miR-106b-5p, hsa-miR-107, hsa-miR-1179, hsa-miR-1184, hsa-miR-1205, hsa-miR-1224-5p, hsa-miR-1225-3p, hsa-miR-1237-5p, hsa-miR-124-3p, hsa-miR-1245b-5p, hsa-miR-1252-5p, hsa-miR-125a-5p, hsa-miR-128-3p, hsa-miR-1295b-3p, hsa-miR-130a-3p, hsa-miR-130b-3p, hsa-miR-1343-5p, hsa-miR-142-3p, hsa-miR-148a-3p, hsa-miR-148a-5p, hsa-miR-148b-3p, hsa-miR-152-3p,
hsa-miR-15a-5p, hsa-miR-15b-5p, hsa-miR-16-5p, hsa-miR-17-3p, hsa-miR-17-5p, hsa-miR-187-5p, hsa-miR-195-5p, hsa-miR-20a-5p, hsa-miR-20b-5p, hsa-miR-214-3p, hsa-miR-2467-3p, hsa-miR-26b-5p, hsa-miR-28-5p, hsa-miR-301a-3p, hsa-miR-301b-3p, hsa-miR-302a-3p, hsa-miR-302b-3p, hsa-miR-302c-3p, hsa-miR-302d-3p, hsa-miR-302e, hsa-miR-3142, hsa-miR-3150a-3p, hsa-miR-3154, hsa-miR-3158-5p, hsa-miR-3168,
hsa-miR-3175, hsa-miR-3179, hsa-miR-32-5p, hsa-miR-335-5p, hsa-miR-3529-3p, hsa-miR-3609, hsa-miR-361-3p, hsa-miR-3619-5p, hsa-miR-3666, hsa-miR-3678-3p, hsa-miR-370-5p, hsa-miR-372-3p, hsa-miR-373-3p, hsa-miR-3939, hsa-miR-424-5p, hsa-miR-4295, hsa-miR-4310, hsa-miR-4476, hsa-miR-4488, hsa-miR-4527, hsa-miR-4530, hsa-miR-4533, hsa-miR-4536-5p, hsa-miR-454-3p, hsa-miR-4667-5p,
hsa-miR-4696, hsa-miR-4697-5p, hsa-miR-4700-5p, hsa-miR-4710, hsa-miR-4731-3p, hsa-miR-4751, hsa-miR-4756-3p, hsa-miR-4796-3p, hsa-miR-4801, hsa-miR-486-3p, hsa-miR-497-5p, hsa-miR-5004-5p, hsa-miR-519d-3p, hsa-miR-520a-3p, hsa-miR-520b-3p, hsa-miR-520c-3p, hsa-miR-520d-3p, hsa-miR-520e-3p, hsa-miR-520f-3p, hsa-miR-526b-3p, hsa-miR-548a-5p, hsa-miR-548ab, hsa-miR-548ad-5p, hsa-miR-548ae-5p, hsa-miR-548ah-5p,
hsa-miR-548ak, hsa-miR-548am-5p, hsa-miR-548ap-5p, hsa-miR-548aq-5p, hsa-miR-548ar-5p, hsa-miR-548as-5p, hsa-miR-548au-5p, hsa-miR-548ay-5p, hsa-miR-548b-5p, hsa-miR-548bb-5p, hsa-miR-548c-5p, hsa-miR-548d-5p, hsa-miR-548h-5p, hsa-miR-548i, hsa-miR-548j-5p, hsa-miR-548o-5p, hsa-miR-548w, hsa-miR-548y, hsa-miR-559, hsa-miR-616-3p, hsa-miR-6165, hsa-miR-624-3p, hsa-miR-636, hsa-miR-6503-5p, hsa-miR-668-3p,
hsa-miR-675-5p, hsa-miR-6763-5p, hsa-miR-6776-3p, hsa-miR-6783-5p, hsa-miR-6816-3p, hsa-miR-6825-5p, hsa-miR-6838-5p, hsa-miR-6846-5p, hsa-miR-6848-5p, hsa-miR-6850-3p, hsa-miR-6858-3p, hsa-miR-6876-5p, hsa-miR-7106-5p, hsa-miR-7157-5p, hsa-miR-761, hsa-miR-765, hsa-miR-766-5p, hsa-miR-7855-5p, hsa-miR-8089, hsa-miR-8485, hsa-miR-873-5p, hsa-miR-92a-3p, hsa-miR-92b-3p, hsa-miR-93-5p, hsa-miR-939-5p

microRNA set: regulation of myotube differentiation (GO:0010830)
